MX1
Homo sapiens, Harmonizome dataset Pathway Commons Protein-Protein Interactions

MX dynamin-like GTPase 1. This gene encodes a guanosine triphosphate (GTP)-metabolizing protein that participates in the cellular antiviral response. The encoded protein is induced by type I and type II interferons and antagonizes the replication process of several different RNA and DNA viruses. There is a related gene located adjacent to this gene on chromosome 21, and there are multiple pseudogenes located in a cluster on chromosome 4. Alternative splicing results in multiple transcript variants. [provided by RefSeq, Sep 2013] (NCBI Entrez Gene Database, 4599)

Link: http://www.ncbi.nlm.nih.gov/gene/4599
Set type: interacting protein
Association: protein-protein associations from low-throughput or high-throughput protein-protein interaction data
Measurement: association by data aggregation

Genes (493):
ABO, ACACA, ACADVL, ACBD5, ACP1, ACSL3, ACSL4, ACSL5, ACSS2, ACTA2, ACTB, ACTG1, ACTN1, ACTN4, ACTR1A, ADAP1, ADD1, ADD3, AGPS, AGR2, AHNAK, AIMP1, AIP, AKR7A2, AKT1,
ALDH1B1, ALYREF, ANP32B, ANPEP, ANXA1, ANXA11, ANXA2, ANXA4, ANXA6, ANXA7, AP1B1, AP2A2, AP2B1, AP3D1, AP3S1, APEX1, APOL2, APP, ARCN1, ARF1, ARF3, ARF4, ARF5, ARF6, ARFGEF2,
ARHGAP1, ARHGAP8, ARHGDIB, ARHGEF7, ARL1, ARL2, ARPC3, ARRB1, ASAH1, ATP1A1, ATP6V1A, ATP6V1B2, ATP6V1C1, ATP6V1E1, ATP6V1H, AXIN1, B3GAT3, BABAM2, BAG6, BLM, BPNT1, BZW1, BZW2, C11ORF48, C11orf58,
CAND1, CAPG, CAPZA1, CAPZA2, CAPZB, CASP10, CASP3, CBS, CCDC22, CD44, CD46, CD81, CD9, CDC42, CDC42BPB, CDH1, CDK1, CES2, CFL1, CHMP2A, CHMP4B, CLDN3, CLIC1, CLINT1, CLTA,
CLTC, CLTCL1, CNN2, CNOT9, COASY, COG1, COG4, COG6, COMMD5, COPA, COPB1, COPB2, COPG1, COPG2, COPS2, COPS3, COPS4, COPS5, COPS6, COPS7A, COPS7B, COPS8, COPZ1, CPNE1, CPT1A,
CSE1L, CSK, CST4, CTNNB1, CTNND1, CUL2, CUL3, CUL4A, CYFIP1, CYTH1, CYTH2, CYTH3, DAXX, DCTN2, DIAPH1, DNAAF5, DNM1L, DNM2, DOCK1, DOCK5, DRG1, DSTN, DTYMK, DUSP23, DYNC1H1,
DYNC1I2, DYNC1LI1, DYNC1LI2, ECPAS, EFHD2, EHD1, EHD4, ELMO1, EML4, ENO1, EPB41, EPB41L2, EPCAM, ERAP1, ESYT1, ETHE1, EXOC4, EZR, FANCA, FANCD2, FANCI, FAR2, FASN, FCSK, FDFT1,
FEN1, FIG4, FLNA, FLNB, FLNC, FNTA, FNTB, FUBP1, G3BP1, G6PD, GAPDH, GBE1, GCN1, GDI1, GET3, GET4, GLMN, GNE, GNPAT, GPA33, GPN1, GSK3B, HADHA, HADHB, HLA-A,
HLA-B, HLA-H, HMGB1, HSD17B4, HSDL2, HUWE1, IFIT5, IFRD1, ILF3, IPO4, IPO5, IPO7, IQGAP1, IQGAP2, IQGAP3, ISG15, ITGA2, ITGA3, ITGA6, ITGB1, ITGB4, KHDRBS1, KIF5A, KIF5B, KLC1,
KLC4, KNTC1, KPNB1, KRAS, LAP3, LASP1, LBR, LDHA, LDHB, LGALS3, LGALS4, LIMS1, LLGL2, LRPPRC, LRRC57, LRRC59, LRRFIP1, LTN1, MAGED2, MAP4, MAP7, MAPK1, MAPK3, MAPK8, MARCKS,
MARCKSL1, MINPP1, MROH1, MSN, MVB12A, MYH11, MYH14, MYH9, MYL12A, MYL12B, MYL6, MYL6B, MYO18A, MYO1B, MYO1C, MYO1D, MYO1E, MYO1F, MYO6, NAA15, NACA, NADSYN1, NAP1L1, NAP1L4, NCAPG,
NCKAP1, NEDD4, NIPSNAP1, NIPSNAP2, NPM1, NSDHL, NSF, NTPCR, NUDC, NUDT4, OLA1, OSBP, OXSR1, PAICS, PCBP1, PCNA, PDCD10, PDCD6, PDIA3, PDS5A, PDXK, PDZD8, PFKFB2, PFKL, PFKM,
PFKP, PGAM1, PHACTR4, PHB1, PHGDH, PHLDB1, PIAS1, PIGS, PIP, PIP4K2C, PITPNB, PKM, PKN2, PLA2G4A, PLAA, PLCB3, PLCD3, PLEC, PLEK2, PLIN3, PLLP, PLS1, PLXNB2, POTEE, PPIA,
PPIB, PPL, PPP1CA, PPP2R1A, PPP2R2A, PPP5C, PRDX1, PRKCA, PRKDC, PRPS2, PRRC1, PTER, PTGES2, PTGFRN, PTPN9, PYGB, RAB10, RAB11A, RAB11B, RAB15, RAB1A, RAB21, RAB5A, RAB5B, RAB5C,
RAB6A, RAB7A, RAB8A, RABL6, RAC1, RAC2, RACK1, RALA, RALB, RAN, RANBP1, RANGAP1, RCC2, RDX, REPS1, RHEB, RHOC, RHOG, RIGI, RPN1, RPN2, RPRD1B, RRAS, RSU1, S100A9,
SAMHD1, SAR1A, SAR1B, SARNP, SART3, SCCPDH, SCP2, SEC22B, SEC23A, SEC31A, SELENBP1, SEPTIN11, SEPTIN2, SEPTIN7, SEPTIN9, SERBP1, SERPINB1, SERPINB6, SERPINH1, SET, SETD3, SFXN1, SGPL1, SGTA, SH3GL2,
SLC25A1, SLC25A24, SLC25A3, SLC25A5, SLK, SMG1, SNAPIN, SNX1, SNX2, SNX5, SORBS1, SP100, SPTAN1, SPTBN1, SQOR, SRP14, SRP54, SRP68, SRP72, SRP9, SRPK1, SSRP1, ST13P4, STARD10, STAT1,
STAT3, STIP1, STRN3, STX3, STX7, STXBP5, SUMO1, SUPT16H, TAGLN2, TALDO1, TBC1D4, TFRC, TKFC, TLN1, TMEM109, TMEM33, TMOD2, TMOD3, TMPO, TNPO1, TP53I3, TPD52, TPD52L2, TPM3, TPT1,
TRAPPC3, TRIM28, TRPC1, TRPC3, TRPC4, TRPC5, TRPC6, TRPC7, TSPAN8, TTC39B, TUBB, UBA1, UBC, UBE2N, UBE2O, UBQLN1, UBQLN2, UBXN1, UCK2, UNC45A, USO1, USP18, USP41P, VAC14, VPS35,
VPS4B, VPS51, VSNL1, VTA1, WASF2, WASHC2C, WASHC3, WASHC4, WDR11, WNK1, XPO1, XPO4, XPO5, XPO7, XPOT, ZC3H15, ZW10, ZWILCH
